# ubiquitin-like protein binding (GO:0032182)

Organism: Mus musculus
Source: miEAA, GO Annotations indirect mature

microRNAs (15):
mmu-miR-743b-3p, mmu-miR-3964, mmu-miR-362-5p, mmu-miR-544-3p, mmu-miR-543-3p, mmu-miR-301b-3p, mmu-miR-3065-5p, mmu-miR-3069-5p, mmu-miR-3089-5p, mmu-miR-5101, mmu-miR-466i-3p, mmu-miR-26a-5p, mmu-miR-743a-3p, mmu-miR-5134-5p, mmu-miR-484
